Organism: Homo sapiens
Source: miEAA, miRPathDB Reactome mature

microRNAs (4):
- hsa-miR-200c-3p
- hsa-miR-200b-3p
- hsa-miR-145-5p
- hsa-miR-126-3p

microRNA set: PI3K/AKT activation
